# blood vessel maturation (GO:0001955)

Organism: Homo sapiens
Source: miEAA, GO Annotations indirect mature

microRNAs (129):
hsa-miR-103a-3p, hsa-miR-10b-5p, hsa-miR-1224-5p, hsa-miR-1236-3p, hsa-miR-1237-5p, hsa-miR-124-3p, hsa-miR-125b-1-3p, hsa-miR-1271-5p, hsa-miR-128-1-5p, hsa-miR-128-2-5p, hsa-miR-1294, hsa-miR-135b-5p, hsa-miR-148a-3p, hsa-miR-150-5p, hsa-miR-155-5p, hsa-miR-15a-5p, hsa-miR-15b-3p, hsa-miR-15b-5p, hsa-miR-16-5p, hsa-miR-182-5p, hsa-miR-183-5p, hsa-miR-190a-3p, hsa-miR-195-5p, hsa-miR-198, hsa-miR-208a-5p,
hsa-miR-208b-5p, hsa-miR-21-5p, hsa-miR-2116-3p, hsa-miR-221-3p, hsa-miR-222-3p, hsa-miR-25-3p, hsa-miR-296-5p, hsa-miR-299-5p, hsa-miR-29b-2-5p, hsa-miR-3127-3p, hsa-miR-3177-3p, hsa-miR-335-5p, hsa-miR-363-3p, hsa-miR-3675-3p, hsa-miR-3714, hsa-miR-373-3p, hsa-miR-374b-5p, hsa-miR-3922-5p, hsa-miR-3927-5p, hsa-miR-409-3p, hsa-miR-410-3p, hsa-miR-424-5p, hsa-miR-4252, hsa-miR-4488, hsa-miR-4505,
hsa-miR-4514, hsa-miR-4524a-5p, hsa-miR-4524b-5p, hsa-miR-4684-5p, hsa-miR-4690-5p, hsa-miR-4691-5p, hsa-miR-4692, hsa-miR-4693-3p, hsa-miR-4697-5p, hsa-miR-4713-5p, hsa-miR-4722-5p, hsa-miR-4731-5p, hsa-miR-4751, hsa-miR-4753-5p, hsa-miR-4768-3p, hsa-miR-4768-5p, hsa-miR-483-3p, hsa-miR-497-5p, hsa-miR-5004-5p, hsa-miR-503-5p, hsa-miR-5088-3p, hsa-miR-5192, hsa-miR-5193, hsa-miR-532-3p, hsa-miR-548ac,
hsa-miR-548ae-3p, hsa-miR-548ah-3p, hsa-miR-548aj-3p, hsa-miR-548am-3p, hsa-miR-548aq-3p, hsa-miR-548bb-3p, hsa-miR-548d-3p, hsa-miR-548h-3p, hsa-miR-548j-3p, hsa-miR-548x-3p, hsa-miR-548z, hsa-miR-5586-3p, hsa-miR-562, hsa-miR-5787, hsa-miR-590-5p, hsa-miR-6134, hsa-miR-618, hsa-miR-637, hsa-miR-646, hsa-miR-660-3p, hsa-miR-665, hsa-miR-6724-5p, hsa-miR-6749-3p, hsa-miR-6756-3p, hsa-miR-6773-5p,
hsa-miR-6792-3p, hsa-miR-6794-3p, hsa-miR-6807-5p, hsa-miR-6808-5p, hsa-miR-6817-3p, hsa-miR-6833-3p, hsa-miR-6838-5p, hsa-miR-6845-3p, hsa-miR-6846-5p, hsa-miR-6848-5p, hsa-miR-6873-3p, hsa-miR-6877-5p, hsa-miR-6880-5p, hsa-miR-6881-3p, hsa-miR-6893-5p, hsa-miR-6894-5p, hsa-miR-7110-3p, hsa-miR-7154-3p, hsa-miR-7160-5p, hsa-miR-765, hsa-miR-766-5p, hsa-miR-7847-3p, hsa-miR-7854-3p, hsa-miR-7977, hsa-miR-877-3p,
hsa-miR-92b-3p, hsa-miR-940, hsa-miR-942-5p, hsa-miR-96-5p
